Compound: PF-04620110
Species: Homo sapiens
Database: DSigDB
Evidence: ChEMBL activity

Targets (1):
- DGAT1 (diacylglycerol O-acyltransferase 1)
